Organism: Mus musculus
Source: Enrichr library MGI Mammalian Phenotype 2017
Set type: genes associated with a phenotype

Genes (39):
- Padi4 (peptidyl arginine deiminase, type IV)
- Ticam1 (TIR domain containing adaptor molecule 1)
- Trafd1 (TRAF type zinc finger domain containing 1)
- Cxcr4 (C-X-C motif chemokine receptor 4)
- TNFRSF10A
- Cd274 (CD274 antigen)
- Havcr2 (hepatitis A virus cellular receptor 2)
- Wfdc1 (WAP four-disulfide core domain 1)
- Dhx58 (DExH-box helicase 58)
- APOBEC3B
- Grb2 (growth factor receptor bound protein 2)
- Mst1r (macrophage stimulating 1 receptor (c-met-related tyrosine kinase))
- Usp21 (ubiquitin specific peptidase 21)
- Stat6 (signal transducer and activator of transcription 6)
- Plcb2 (phospholipase C, beta 2)
- Mbp (myelin basic protein)
- Ccr1 (C-C motif chemokine receptor 1)
- Tlr3 (toll-like receptor 3)
- Fgl2 (fibrinogen-like protein 2)
- Plp1 (proteolipid protein (myelin) 1)
- Mmp9 (matrix metallopeptidase 9)
- Ddit3 (DNA-damage inducible transcript 3)
- Dmd (dystrophin, muscular dystrophy)
- Dicer1 (dicer 1, ribonuclease type III)
- Ccl3 (C-C motif chemokine ligand 3)
- Mx1 (MX dynamin-like GTPase 1)
- Il1b (interleukin 1 beta)
- Spp1 (secreted phosphoprotein 1)
- Tlr4 (toll-like receptor 4)
- Dgkz (diacylglycerol kinase zeta)
- Cxcr3 (C-X-C motif chemokine receptor 3)
- Khsrp (KH-type splicing regulatory protein)
- Cd200r1 (CD200 receptor 1)
- Ccr5 (C-C motif chemokine receptor 5)
- Ceacam1 (CEA cell adhesion molecule 1)
- Gab2 (growth factor receptor bound protein 2-associated protein 2)
- Cd59a (CD59a antigen)
- Ncf1 (neutrophil cytosolic factor 1)
- Jchain (immunoglobulin joining chain)

Set: MP:0002410 decreased susceptibility to viral infection
